Gene list: histone deubiquitinase activity
Species: Homo sapiens
Database: Harmonizome dataset GO Molecular Function Annotations 2025
Link: http://amigo.geneontology.org/amigo/term/GO:0140934
Set type: molecular function
Association: gene-molecular function associations from curated gene annotations
Measurement: association by literature curation

Genes (8):
- MAGI1 (membrane associated guanylate kinase, WW and PDZ domain containing 1)
- MYSM1 (Myb like, SWIRM and MPN domains 1)
- USP21 (ubiquitin specific peptidase 21)
- USP22 (ubiquitin specific peptidase 22)
- USP3 (ubiquitin specific peptidase 3)
- USP36 (ubiquitin specific peptidase 36)
- USP49 (ubiquitin specific peptidase 49)
- USP51 (ubiquitin specific peptidase 51)
